Organism: Homo sapiens
Source: Enrichr library DisGeNET
Set type: genes associated with a disease
Resource: https://www.disgenet.org

Genes (21):
FBXO7 PRPS1 CP PLA2G6 COASY DCAF17 C19orf12 PANK1 PLA2G1B RAB39B PLB1 GLB1 WDR45 YWHAZ PLA2G4A DDHD1 FXN ATP13A2 FTL FA2H PANK2

Gene set: Neurodegeneration with brain iron accumulation (NBIA)
